Organism: Schizosaccharomyces pombe
Source: Gene Ontology annotations
Aspect: molecular function
Further genes annotated only to more specific terms: 499
Evidence codes: IEA electronic annotation

Genes annotated directly: enables, IEA (5):
- pmp1 (dual-specificity MAP kinase phosphatase Pmp1)
- wis2 (cyclophilin family peptidyl-prolyl cis-trans isomerase Wis2)
- SPOM_SPBC17A3.06 (phosphoprotein phosphatase)
- cyp7 (cyclophilin family peptidyl-prolyl cis-trans isomerase Cyp7)
- cyp8 (cyclophilin family peptidyl-prolyl cis-trans isomerase Cyp8)

GO term: catalytic activity, acting on a protein
Catalytic activity that acts to modify a protein.
Identifier: GO:0140096
Parent terms: is a catalytic activity
Child terms with annotated genes: peptidyl-prolyl cis-trans isomerase activity (15); protein disulfide isomerase activity (6); arginyl-tRNA--protein transferase activity (1); biotin--[biotin carboxyl-carrier protein] ligase activity (1); dihydrolipoyllysine-residue succinyltransferase activity (1); dolichyl-phosphate-mannose-protein mannosyltransferase activity (3); holocytochrome-c synthase activity (2); protein kinase activity (121); phosphoprotein phosphatase activity (32); dihydrolipoyllysine-residue acetyltransferase activity (1); tubulin-tyrosine ligase activity (1); peptide-methionine (S)-S-oxide reductase activity (1); peptidase activity (114); protein methyltransferase activity (33); protein prenyltransferase activity (5); palmitoyl-(protein) hydrolase activity (4); microtubule severing ATPase activity (2); ubiquitin-like modifier activating enzyme activity (9); protein-disulfide reductase activity (15); lipoate-protein ligase activity (1); deoxyhypusine monooxygenase activity (1); protein-cysteine S-acyltransferase activity (5); protein-phosphatidylethanolamide deconjugating activity (1); ubiquitin-like protein transferase activity (96); peptidyl-proline dioxygenase activity (1); protein lysine deacetylase activity (6); peptide-methionine (R)-S-oxide reductase activity (1); lipoyl(octanoyl) transferase activity (1); protein methylesterase activity (1); microtubule plus end polymerase activity (2); protein-N-terminal glutamine amidohydrolase activity (1); peptidyl-lysine 3-dioxygenase activity (1); peptidyl-lysine 4-dioxygenase activity (1); catalytic activity, acting on a glycoprotein (1); protein N-acyltransferase activity (14); protein demethylase activity (7); ATP-dependent histone chaperone activity (5); histone modifying activity (40); RNA polymerase II CTD heptapeptide repeat modifying activity (11); NAD-dependent protein lysine deacylase activity (3); protein asparagine deamidase activity (1)
